Pericyte 1, Lung
Mus musculus, CellMarker 2.0

Cell Ontology: CL:0000669
Papers: Single cell transcriptomic analysis of murine lung development on hyperoxia-induced damage. Nature communications 2021 (PMID 33692365)
Tissue: Lung
Condition: normal

Marker genes (1):
- Acta2 (actin alpha 2, smooth muscle, aorta): experiment (PMID 33692365)
